Phenotype: hypercoagulability
Species: Mus musculus
Database: Mouse Genome Informatics, Mammalian Phenotype annotations of single-gene genotypes
Description: a state or condition marked by an increased tendency to form blood clots within a blood vessel(s)
Identifier: MP:0031214
Synonyms: excessive blood clotting; excessive blood coagulability; hypercoagulability state; prothrombotic state; thrombophilia
Parent terms: is a abnormal blood coagulation

Genes whose perturbation gives this phenotype (1):
- Bmal1 (basic helix-loop-helix ARNT like 1): Bmal1<tm1Bra>/Bmal1<tm1Bra> PMID:21799179
